PMC10300974__F5
Homo sapiens, Harmonizome dataset PFOCR Pathway Figure Associations 2024

Hypericum perforatum L. and the Underlying Molecular Mechanisms for Its Choleretic, Cholagogue, and Regenerative Properties † (Pathway Figure Optical Character Recognition, )

Study: PMC10300974
Link: https://pfocr.wikipathways.org/figures/PMC10300974__F5.html
Set type: pathway
Association: protein-pathway associations extracted from figures in published literature
Measurement: association by literature curation

Genes (9):
BAX CXCL2 CXCR2 EGFR ICAM1 ILK S100A8 SRC TLR2
